Organism: Homo sapiens
Source: DisGeNET, all sources
Class: Congenital Abnormality

Score 0.1 to 0.3 (52):
- SEM1 (SEM1 26S proteasome subunit)
- DLX5 (distal-less homeobox 5)
- TP63 (tumor protein p63)
- DLX6 (distal-less homeobox 6)
- BHLHA9 (basic helix-loop-helix family member a9)
- AHSG (alpha 2-HS glycoprotein)
- ARSB (arylsulfatase B)
- CDH3 (cadherin 3)
- DHCR7 (7-dehydrocholesterol reductase)
- EGR2 (early growth response 2)
- FGFR1 (fibroblast growth factor receptor 1)
- FGFR3 (fibroblast growth factor receptor 3)
- GLI3 (GLI family zinc finger 3)
- HINT1 (histidine triad nucleotide binding protein 1)
- HSD17B4 (hydroxysteroid 17-beta dehydrogenase 4)
- HSPB1 (heat shock protein family B (small) member 1)
- IDS (iduronate 2-sulfatase)
- RBPJ (recombination signal binding protein for immunoglobulin kappa J region)
- IRF6 (interferon regulatory factor 6)
- ITGB6 (integrin subunit beta 6)
- LETM1 (leucine zipper and EF-hand containing transmembrane protein 1)
- MMP2 (matrix metallopeptidase 2)
- MPZ (myelin protein zero)
- NEFL (neurofilament light chain)
- NOTCH1 (notch receptor 1)
- ROR2 (ROR family WNT receptor 2)
- PMP22 (peripheral myelin protein 22)
- TBX5 (T-box transcription factor 5)
- NSD2 (nuclear receptor binding SET domain protein 2)
- NELFA (negative elongation factor complex member A)
- WNT7A (Wnt family member 7A)
- WNT10B (Wnt family member 10B)
- BTRC (beta-transducin repeat containing E3 ubiquitin protein ligase)
- CTDP1 (CTD phosphatase 1)
- PLAA (phospholipase A2 activating protein)
- MED12 (mediator complex subunit 12)
- TCTN3 (tectonic family member 3)
- BSCL2 (BSCL2 lipid droplet biogenesis associated, seipin)
- GDAP1 (ganglioside induced differentiation associated protein 1)
- DLL4 (delta like canonical Notch ligand 4)
- JPH1 (junctophilin 1)
- ARHGAP31 (Rho GTPase activating protein 31)
- DOCK6 (dedicator of cytokinesis 6)
- PRX (periaxin)
- EPS15L1 (epidermal growth factor receptor pathway substrate 15 like 1)
- NXN (nucleoredoxin)
- INF2 (inverted formin 2)
- PORCN (porcupine O-acyltransferase)
- GNPTAB (N-acetylglucosamine-1-phosphate transferase subunits alpha and beta)
- SLC52A2 (solute carrier family 52 member 2)
- SBF2 (SET binding factor 2)
- EOGT (EGF domain specific O-linked N-acetylglucosamine transferase)

Score below 0.1, mostly text-mined (11):
- SHFM3 (Split-hand/foot malformation 3)
- BRCA2 (BRCA2 DNA repair associated)
- RPE65 (retinoid isomerohydrolase RPE65)
- UVRAG (UV radiation resistance associated)
- CKAP4 (cytoskeleton associated protein 4)
- DYNC1I1 (dynein cytoplasmic 1 intermediate chain 1)
- EEC1 (ectrodactyly, ectodermal dysplasia and cleft lip/palate syndrome 1)
- HTC2 (hypertrichosis 2 (generalized, congenital))
- RAD51 (RAD51 recombinase)
- RANGAP1 (Ran GTPase activating protein 1)
- SHFM5 (split hand/foot malformation (ectrodactyly) type 5)

Disease: Claw hand
UMLS: C0221373
